GALNT2 (Homo sapiens): relations recorded in MSigDB transcription factor motif sets

GALNT2 has its expression controlled by ETS1; ETS2; HNF4A; MAZ; MYOD1; TCF3.